Gene set: Absence of sensation
Species: Homo sapiens
Database: Enrichr library DisGeNET
Set type: genes associated with a disease
Resource: https://www.disgenet.org

Genes (13):
- OR2AG1 (olfactory receptor family 2 subfamily AG member 1)
- ADRB2 (adrenoceptor beta 2)
- KCNK2 (potassium two pore domain channel subfamily K member 2)
- RYR1 (ryanodine receptor 1)
- CD38 (CD38 molecule)
- SPTLC1 (serine palmitoyltransferase long chain base subunit 1)
- KCNK18 (potassium two pore domain channel subfamily K member 18)
- HEXA (hexosaminidase subunit alpha)
- CYP7B1 (cytochrome P450 family 7 subfamily B member 1)
- FXN (frataxin)
- ACHE (acetylcholinesterase (Yt blood group))
- TNF (tumor necrosis factor)
- TRPM8 (transient receptor potential cation channel subfamily M member 8)
